Organism: Bos taurus
Source: Gene Ontology annotations
Aspect: biological process
Evidence codes: IEA electronic annotation

Genes annotated directly (3):
- ARG2 (arginase 2): involved in, IEA
- LEF1 (lymphoid enhancer binding factor 1): involved in, IEA
- TNFRSF21 (TNF receptor superfamily member 21): involved in, IEA

GO term: negative regulation of interleukin-13 production
Any process that stops, prevents, or reduces the frequency, rate, or extent of interleukin-13 production.
Identifier: GO:0032696
Synonyms: down regulation of interleukin-13 production; down-regulation of interleukin-13 production; downregulation of interleukin-13 production; negative regulation of IL-13 production
Parent terms: is a negative regulation of cytokine production; is a regulation of interleukin-13 production
Regulates: negatively regulates interleukin-13 production
